vacuolar proton-transporting V-type ATPase, V1 domain
Candida parapsilosis CDC317, Gene Ontology annotations

The V1 domain of a proton-transporting V-type ATPase found in the vacuolar membrane.

Identifier: GO:0000221
Synonyms: vacuolar hydrogen ion-transporting ATPase V1 domain
Parent terms: is a proton-transporting V-type ATPase, V1 domain; part of vacuolar proton-transporting V-type ATPase complex
Aspect: cellular component
Evidence codes: IEA electronic annotation

Genes annotated directly (1):
- VMA13 (H(+)-transporting V1 sector ATPase subunit H): part of, IEA
